Organism: Mus musculus
Source: TransmiR v3, ChIP-seq

Level 1: binding at a predicted promoter (255):
mmu-mir-7072, mmu-mir-6361, mmu-mir-365-2, mmu-mir-704, mmu-mir-12187, mmu-mir-7093, mmu-mir-12180, mmu-mir-6918, mmu-mir-10a, mmu-mir-483, mmu-mir-125b-1, mmu-mir-3063, mmu-mir-706, mmu-mir-1941, mmu-mir-12192, mmu-mir-7653, mmu-mir-6943, mmu-mir-29c, mmu-mir-5100, mmu-mir-8119, mmu-mir-7047, mmu-mir-3093, mmu-mir-3083b, mmu-mir-12191, mmu-mir-8111,
mmu-mir-6925, mmu-mir-1962, mmu-mir-702, mmu-mir-3968, mmu-mir-6974, mmu-mir-187, mmu-mir-125b-2, mmu-mir-6937, mmu-mir-12182, mmu-mir-5135, mmu-mir-874, mmu-mir-7004, mmu-mir-6386, mmu-mir-8097, mmu-mir-8100, mmu-mir-1945, mmu-mir-194-1, mmu-mir-8099-1, mmu-mir-12202, mmu-mir-7684, mmu-mir-6977, mmu-mir-8102, mmu-mir-6391, mmu-mir-12201, mmu-mir-5710,
mmu-mir-7681, mmu-mir-7660, mmu-mir-7086, mmu-mir-5615-1, mmu-mir-1981, mmu-mir-6901, mmu-mir-9-1, mmu-mir-6911, mmu-mir-16-2, mmu-mir-7076, mmu-mir-339, mmu-mir-3971, mmu-mir-12198, mmu-mir-215, mmu-mir-7084, mmu-mir-142a, mmu-mir-7030, mmu-mir-6394, mmu-mir-7051, mmu-mir-7087, mmu-mir-1931, mmu-mir-3089, mmu-mir-7031, mmu-mir-490, mmu-mir-12196,
mmu-mir-5119, mmu-mir-1191a, mmu-mir-3082, mmu-mir-6981, mmu-mir-3109, mmu-mir-7b, mmu-mir-5621, mmu-mir-7012, mmu-mir-486a, mmu-mir-12197, mmu-mir-6994, mmu-mir-22, mmu-mir-24-1, mmu-mir-145a, mmu-mir-345, mmu-mir-9b-2, mmu-mir-7673, mmu-mir-3618, mmu-mir-34a, mmu-mir-7074, mmu-mir-5113, mmu-mir-8095, mmu-mir-7227, mmu-mir-708, mmu-mir-3108,
mmu-mir-7023, mmu-mir-6961, mmu-mir-1192, mmu-mir-5627, mmu-mir-6546, mmu-mir-129-2, mmu-mir-692-3, mmu-mir-1306, mmu-mir-6376, mmu-mir-5620, mmu-mir-6957, mmu-mir-762, mmu-mir-7085, mmu-mir-1948, mmu-mir-7678, mmu-mir-6973a, mmu-mir-6236, mmu-mir-1231, mmu-mir-6956, mmu-mir-7668, mmu-mir-425, mmu-mir-1942, mmu-mir-6909, mmu-mir-200c, mmu-mir-7225,
mmu-mir-6996, mmu-mir-692-1, mmu-mir-7212, mmu-mir-338, mmu-mir-6374, mmu-mir-5112, mmu-mir-290b, mmu-mir-3092, mmu-mir-7667, mmu-mir-191, mmu-mir-330, mmu-mir-7118, mmu-mir-3076, mmu-mir-7214, mmu-mir-3073b, mmu-mir-7659, mmu-mir-698, mmu-mir-7679, mmu-mir-378a, mmu-mir-688, mmu-mir-7001, mmu-mir-681, mmu-let-7c-2, mmu-mir-5103, mmu-mir-138-2,
mmu-mir-6995, mmu-mir-7664, mmu-mir-141, mmu-mir-130a, mmu-mir-6898, mmu-mir-6397, mmu-mir-103-1, mmu-mir-195a, mmu-mir-3103, mmu-mir-6353, mmu-mir-194-2, mmu-mir-1902, mmu-mir-3084-2, mmu-mir-6539, mmu-mir-684-1, mmu-mir-6415, mmu-mir-7063, mmu-mir-15b, mmu-mir-592, mmu-mir-12193, mmu-mir-12205, mmu-mir-350, mmu-mir-670, mmu-mir-151, mmu-mir-21c,
mmu-mir-126b, mmu-mir-5110, mmu-mir-3086, mmu-mir-6953, mmu-mir-1191b, mmu-mir-5129, mmu-mir-8105, mmu-mir-652, mmu-mir-1963, mmu-let-7g, mmu-mir-6931, mmu-mir-204, mmu-mir-3065, mmu-mir-101c, mmu-mir-7059, mmu-mir-7650, mmu-mir-192, mmu-mir-8096, mmu-mir-7240, mmu-mir-6993, mmu-mir-6915, mmu-mir-7119, mmu-mir-12188, mmu-mir-7034, mmu-mir-497a,
mmu-mir-6940, mmu-mir-27b, mmu-mir-143, mmu-mir-1970b, mmu-mir-7050, mmu-mir-7656, mmu-mir-203b, mmu-mir-211, mmu-mir-6912, mmu-mir-6936, mmu-mir-6926, mmu-mir-101a, mmu-mir-484, mmu-mir-203, mmu-mir-7058, mmu-mir-1668, mmu-mir-6919, mmu-mir-6399, mmu-mir-28a, mmu-mir-7073, mmu-mir-139, mmu-mir-6914, mmu-mir-7048, mmu-mir-6927, mmu-mir-1970c,
mmu-mir-3069, mmu-mir-292b, mmu-mir-7671, mmu-mir-6349, mmu-let-7b, mmu-mir-12185, mmu-mir-5106, mmu-mir-3101, mmu-mir-142b, mmu-mir-6896, mmu-mir-6969, mmu-mir-9b-1, mmu-mir-29b-2, mmu-mir-9768, mmu-mir-1249, mmu-mir-5098, mmu-mir-760, mmu-mir-32, mmu-mir-23b, mmu-mir-3473d, mmu-mir-6947, mmu-mir-3088, mmu-mir-695, mmu-mir-6999, mmu-mir-7651,
mmu-mir-3100, mmu-mir-3074-2, mmu-mir-6347, mmu-mir-3067, mmu-mir-5136

Level 2: binding at a promoter supported by high-throughput data (199):
mmu-mir-7052, mmu-mir-707, mmu-mir-29b-1, mmu-mir-6989, mmu-mir-8107, mmu-mir-5130, mmu-mir-6537, mmu-mir-3105, mmu-mir-5123, mmu-mir-5124a, mmu-mir-29a, mmu-mir-125a, mmu-mir-3569, mmu-mir-207, mmu-mir-1903, mmu-mir-6991, mmu-mir-6987, mmu-mir-5122, mmu-mir-6986, mmu-mir-106b, mmu-mir-6902, mmu-mir-7028, mmu-mir-3095, mmu-mir-7675, mmu-mir-6392,
mmu-mir-664, mmu-mir-6967-2, mmu-mir-30c-1, mmu-mir-7663, mmu-mir-677, mmu-mir-6345, mmu-mir-3572, mmu-mir-7682, mmu-mir-7075, mmu-mir-6998, mmu-mir-5104, mmu-mir-25, mmu-mir-6979, mmu-mir-6371, mmu-mir-3113, mmu-mir-342, mmu-mir-186, mmu-mir-6920, mmu-mir-7081, mmu-mir-1894, mmu-mir-98, mmu-mir-7041, mmu-mir-7649, mmu-mir-99b, mmu-let-7e,
mmu-mir-1929, mmu-mir-146a, mmu-mir-6955, mmu-mir-7068, mmu-mir-5618, mmu-mir-697, mmu-mir-7655, mmu-mir-7116, mmu-mir-7237, mmu-mir-3061, mmu-mir-3084-1, mmu-mir-7042, mmu-mir-1b, mmu-mir-7a-1, mmu-mir-6398, mmu-mir-6541, mmu-mir-7652, mmu-mir-7036b, mmu-mir-103-2, mmu-mir-7020, mmu-mir-6916, mmu-mir-6951, mmu-mir-1947, mmu-mir-3064, mmu-mir-8101,
mmu-mir-3077, mmu-mir-126a, mmu-mir-6970, mmu-mir-6963, mmu-mir-27a, mmu-mir-7013, mmu-mir-1956, mmu-mir-7090, mmu-mir-574, mmu-mir-5623, mmu-mir-7024, mmu-mir-7022, mmu-mir-6913, mmu-mir-6958, mmu-mir-6900, mmu-mir-7017, mmu-mir-7037, mmu-mir-7235, mmu-mir-122, mmu-mir-7676-2, mmu-mir-7008, mmu-mir-6997, mmu-mir-6946, mmu-mir-719, mmu-mir-7009,
mmu-mir-1938, mmu-mir-8114, mmu-mir-7019, mmu-mir-3098, mmu-mir-7669, mmu-mir-6921, mmu-mir-6538, mmu-mir-7082, mmu-mir-6407, mmu-mir-7236, mmu-let-7a-2, mmu-mir-7038, mmu-mir-26b, mmu-mir-8094, mmu-mir-3094, mmu-mir-7670, mmu-mir-100, mmu-mir-872, mmu-mir-1982, mmu-mir-326, mmu-mir-3091, mmu-mir-6905, mmu-mir-1968, mmu-mir-6952, mmu-mir-15a,
mmu-mir-5133, mmu-mir-7054, mmu-mir-210, mmu-mir-1927, mmu-let-7f-2, mmu-mir-1933, mmu-mir-8093, mmu-mir-7036a, mmu-mir-7677, mmu-mir-6922, mmu-mir-7672, mmu-mir-3473g, mmu-mir-24-2, mmu-mir-23a, mmu-mir-6980, mmu-mir-343, mmu-mir-7011, mmu-mir-7069, mmu-mir-6400, mmu-mir-7078, mmu-mir-7661, mmu-mir-3473e, mmu-mir-701, mmu-mir-6975, mmu-mir-7064,
mmu-mir-93, mmu-mir-155, mmu-mir-223, mmu-mir-7060, mmu-mir-6967-1, mmu-mir-5131, mmu-mir-6930, mmu-mir-1958, mmu-mir-2139, mmu-mir-6972, mmu-mir-6903, mmu-mir-6910, mmu-mir-7219, mmu-mir-3057, mmu-mir-5125, mmu-mir-30e, mmu-mir-320, mmu-mir-423, mmu-mir-6516, mmu-mir-107, mmu-mir-8098, mmu-mir-6984, mmu-mir-6907, mmu-mir-146b, mmu-mir-6971,
mmu-mir-1966, mmu-mir-761, mmu-mir-340, mmu-mir-219b, mmu-mir-7687, mmu-mir-6928, mmu-mir-1198, mmu-mir-5121, mmu-mir-3097, mmu-mir-21a, mmu-mir-709, mmu-mir-218-2, mmu-mir-6418, mmu-mir-7683, mmu-mir-6948, mmu-mir-1199, mmu-mir-7046, mmu-mir-1960, mmu-mir-10b, mmu-mir-5617, mmu-mir-16-1, mmu-mir-7077, mmu-mir-6978, mmu-mir-6966

Transcription factor: Ncor1 (nuclear receptor co-repressor 1)
